Organism: Homo sapiens
Source: Harmonizome dataset GeneSigDB Published Gene Signatures
Set type: PubMedID
Association: gene-PubMedID associations by PubMedID of publication reporting gene signature
Measurement: association by data aggregation

Genes (19):
- ASNS (asparagine synthetase (glutamine-hydrolyzing))
- CXCL5 (C-X-C motif chemokine ligand 5)
- CXCL1 (C-X-C motif chemokine ligand 1)
- CXCL8 (C-X-C motif chemokine ligand 8)
- PTX3 (pentraxin 3)
- MX2 (MX dynamin like GTPase 2)
- RSAD2 (radical S-adenosyl methionine domain containing 2)
- OAS2 (2'-5'-oligoadenylate synthetase 2)
- SOD2 (superoxide dismutase 2)
- CCL5 (C-C motif chemokine ligand 5)
- XAF1 (XIAP associated factor 1)
- OAS1 (2'-5'-oligoadenylate synthetase 1)
- IFI44L (interferon induced protein 44 like)
- CXCL6 (C-X-C motif chemokine ligand 6)
- VCAM1 (vascular cell adhesion molecule 1)
- CXCL11 (C-X-C motif chemokine ligand 11)
- PSAT1 (phosphoserine aminotransferase 1)
- CXCL10 (C-X-C motif chemokine ligand 10)
- CXCL3 (C-X-C motif chemokine ligand 3)

Set: 17325667-Table3b
Study: PMID:17325667
Link: http://genesigdb.org/genesigdb/signaturedetail.jsp?signatureId=17325667-Table3b
